# TTPA

Organism: Homo sapiens
Source: miEAA, miRTarBase mature

microRNAs (2):
- hsa-miR-215-5p
- hsa-miR-192-5p
